# familial medullary thyroid carcinoma

Organism: Homo sapiens
Source: Alliance of Genome Resources disease annotations
Evidence codes: IAGP association of genotype and phenotype; IEA electronic annotation

A thyroid gland medullary carcinoma that has material basis in a mutation in the RET gene on chromosome 10. Familial MTC can also be caused by mutations in the NTRK1 gene located on 1q21-q22.

Associated genes (2):
- RET (ret proto-oncogene): implicated via orthology, IEA based on Ret (Dme), Ret (Mmu) | implicated, IAGP
- PRLR (prolactin receptor): implicated via orthology, IEA based on Prlr (Mmu)

Identifier: DOID:0050547
Synonyms: familial medullary thyroid cancer; FMTC; MEN2A and FMTC; MTC; MTC1
Parent terms: is a multiple endocrine neoplasia type 2A; is a autosomal dominant disease; is a medullary thyroid carcinoma
